# phagosome acidification

Organism: Macaca mulatta
Source: Gene Ontology annotations
Aspect: biological process
Evidence codes: IEA electronic annotation

Any process that reduces the pH of the phagosome, corresponding to an increase in hydrogen ion concentration.

Genes annotated directly: involved in, IEA (5):
RAB20, RAB7A, SLC4A7, RAB38, RAB39A

Identifier: GO:0090383
Synonyms: phagosomal acidification
Parent terms: is a intracellular pH reduction; part of phagosome maturation
